Kinase: IKBKB (inhibitor of nuclear factor kappa B kinase subunit beta)
Species: Homo sapiens
Database: KEA3, Cheng.PPI library
Content: binding partners compiled by Cheng and colleagues

Interacting proteins (126):
- ACTG1 (actin gamma 1)
- ACVR1 (activin A receptor type 1)
- AKT1 (AKT serine/threonine kinase 1)
- AURKA (aurora kinase A)
- BCL10 (BCL10 immune signaling adaptor)
- BRAP (BRCA1 associated protein)
- BTRC (beta-transducin repeat containing E3 ubiquitin protein ligase)
- C1QBP (complement C1q binding protein)
- CALM1 (calmodulin 1)
- CASP8 (caspase 8)
- CCAR2 (cell cycle and apoptosis regulator 2)
- CDC37 (cell division cycle 37, HSP90 cochaperone)
- CDC40 (cell division cycle 40)
- CFLAR (CASP8 and FADD like apoptosis regulator)
- CHUK (component of inhibitor of nuclear factor kappa B kinase complex)
- CLTC (clathrin heavy chain)
- CNTN2 (contactin 2)
- COPS4 (COP9 signalosome subunit 4)
- COPS5 (COP9 signalosome subunit 5)
- COPS7A (COP9 signalosome subunit 7A)
- CSF2RA (colony stimulating factor 2 receptor subunit alpha)
- CSNK2B (casein kinase 2 beta)
- CTNNB1 (catenin beta 1)
- CUEDC2 (CUE domain containing 2)
- CUL1 (cullin 1)
- CUL3 (cullin 3)
- DUSP1 (dual specificity phosphatase 1)
- EGLN3 (egl-9 family hypoxia inducible factor 3)
- EIF2AK2 (eukaryotic translation initiation factor 2 alpha kinase 2)
- EIF2AK3 (eukaryotic translation initiation factor 2 alpha kinase 3)
- ELP1 (elongator acetyltransferase complex subunit 1)
- EPRS1 (glutamyl-prolyl-tRNA synthetase 1)
- ERC1 (ELKS/RAB6-interacting/CAST family member 1)
- FANCA (FA complementation group A)
- FKBP4 (FKBP prolyl isomerase 4)
- FLNA (filamin A)
- FOXO3 (forkhead box O3)
- HNRNPU (heterogeneous nuclear ribonucleoprotein U)
- HOMER3 (homer scaffold protein 3)
- HSP90AA1 (heat shock protein 90 alpha family class A member 1)
- HSP90AB1 (heat shock protein 90 alpha family class B member 1)
- HSPA1L (heat shock protein family A (Hsp70) member 1 like)
- HSPA5 (heat shock protein family A (Hsp70) member 5)
- HSPA8 (heat shock protein family A (Hsp70) member 8)
- HSPA9 (heat shock protein family A (Hsp70) member 9)
- HTT (huntingtin)
- IKBKE (inhibitor of nuclear factor kappa B kinase subunit epsilon)
- IKBKG (inhibitor of nuclear factor kappa B kinase regulatory subunit gamma)
- IQGAP1 (IQ motif containing GTPase activating protein 1)
- IRAK1 (interleukin 1 receptor associated kinase 1)
- IRS1 (insulin receptor substrate 1)
- KEAP1 (kelch like ECH associated protein 1)
- KRT17 (keratin 17)
- LYZ (lysozyme)
- MAP3K1 (mitogen-activated protein kinase kinase kinase 1)
- MAP3K11 (mitogen-activated protein kinase kinase kinase 11)
- MAP3K13 (mitogen-activated protein kinase kinase kinase 13)
- MAP3K14 (mitogen-activated protein kinase kinase kinase 14)
- MAP3K3 (mitogen-activated protein kinase kinase kinase 3)
- MAP3K7 (mitogen-activated protein kinase kinase kinase 7)
- MAPK14 (mitogen-activated protein kinase 14)
- MARK3 (microtubule affinity regulating kinase 3)
- MAVS (mitochondrial antiviral signaling protein)
- MUC1 (mucin 1, cell surface associated)
- MYH10 (myosin heavy chain 10)
- NCOA3 (nuclear receptor coactivator 3)
- NEDD4L (NEDD4 like E3 ubiquitin protein ligase)
- NEDD8 (NEDD8 ubiquitin like modifier)
- NFKB1 (nuclear factor kappa B subunit 1)
- NFKB2 (nuclear factor kappa B subunit 2)
- NFKBIA (NFKB inhibitor alpha)
- NFKBIB (NFKB inhibitor beta)
- NLRP2 (NLR family pyrin domain containing 2)
- NLRX1 (NLR family member X1)
- NR2C2 (nuclear receptor subfamily 2 group C member 2)
- PARP1 (poly(ADP-ribose) polymerase 1)
- PEBP1 (phosphatidylethanolamine binding protein 1)
- PELI1 (pellino E3 ubiquitin protein ligase 1)
- PLK1 (polo like kinase 1)
- PPM1B (protein phosphatase, Mg2+/Mn2+ dependent 1B)
- PPP1CA (protein phosphatase 1 catalytic subunit alpha)
- PPP1R15A (protein phosphatase 1 regulatory subunit 15A)
- PPP2R3C (protein phosphatase 2 regulatory subunit B''gamma)
- PRDX3 (peroxiredoxin 3)
- PRKCA (protein kinase C alpha)
- PRKCB (protein kinase C beta)
- PRKCD (protein kinase C delta)
- PRKCI (protein kinase C iota)
- PRKCQ (protein kinase C theta)
- PRKCZ (protein kinase C zeta)
- PRKDC (protein kinase, DNA-activated, catalytic subunit)
- PYGL (glycogen phosphorylase L)
- RELA (RELA proto-oncogene, NF-kB subunit)
- RIPK1 (receptor interacting serine/threonine kinase 1)
- RPS3 (ribosomal protein S3)
- SMARCC1 (SWI/SNF related BAF chromatin remodeling complex subunit C1)
- SRC (SRC proto-oncogene, non-receptor tyrosine kinase)
- STAP2 (signal transducing adaptor family member 2)
- TANK (TRAF family member associated NFKB activator)
- TBK1 (TANK binding kinase 1)
- TFAP2C (transcription factor AP-2 gamma)
- TGFBR1 (transforming growth factor beta receptor 1)
- TIMM50 (translocase of inner mitochondrial membrane 50)
- TNF (tumor necrosis factor)
- TNFAIP3 (TNF alpha induced protein 3)
- TNFRSF1A (TNF receptor superfamily member 1A)
- TNIP2 (TNFAIP3 interacting protein 2)
- TP53 (tumor protein p53)
- TP63 (tumor protein p63)
- TRADD (TNFRSF1A associated via death domain)
- TRAF2 (TNF receptor associated factor 2)
- TRAF3IP2 (TRAF3 interacting protein 2)
- TRAF6 (TNF receptor associated factor 6)
- TRIM21 (tripartite motif containing 21)
- TRIM27 (tripartite motif containing 27)
- TRIM40 (tripartite motif containing 40)
- TRPC4AP (transient receptor potential cation channel subfamily C member 4 associated protein)
- TSC1 (TSC complex subunit 1)
- TUBA3C (tubulin alpha 3c)
- TUBB (tubulin beta class I)
- TUBB2B (tubulin beta 2B class IIb)
- TUBB4A (tubulin beta 4A class IVa)
- UBA52 (ubiquitin A-52 residue ribosomal protein fusion product 1)
- USP4 (ubiquitin specific peptidase 4)
- YWHAB (tyrosine 3-monooxygenase/tryptophan 5-monooxygenase activation protein beta)
- ZC3H12A (zinc finger CCCH-type containing 12A)
